dopamine neurotransmitter receptor activity, coupled via Gi/Go
Drosophila melanogaster, Gene Ontology annotations

Combining with the neurotransmitter dopamine and activating adenylate cyclase via coupling to Gi/Go to initiate a change in cell activity.

Identifier: GO:0001591
Parent terms: is a dopamine neurotransmitter receptor activity
Aspect: molecular function
Evidence codes: IBA biological aspect of ancestor; IDA direct assay

Genes annotated directly (1):
- Dop2R (Dopamine 2-like receptor): enables, IDA PMID:12391323; IBA
